Organism: Homo sapiens
Source: Enrichr library DisGeNET
Set type: genes associated with a disease
Resource: https://www.disgenet.org

Genes (34):
- ADAMTS3 (ADAM metallopeptidase with thrombospondin type 1 motif 3)
- ARHGAP15 (Rho GTPase activating protein 15)
- ATR (ATR checkpoint kinase)
- ATRIP (ATR interacting protein)
- CACNA1S (calcium voltage-gated channel subunit alpha1 S)
- CCBE1 (collagen and calcium binding EGF domains 1)
- CENPE (centromere protein E)
- CEP152 (centrosomal protein 152)
- CPAP (centrosome assembly and centriole elongation protein)
- CTSC (cathepsin C)
- DPP6 (dipeptidyl peptidase like 6)
- DSP (desmoplakin)
- FAT4 (FAT atypical cadherin 4)
- FGFR1 (fibroblast growth factor receptor 1)
- FGFR2 (fibroblast growth factor receptor 2)
- FLNA (filamin A)
- FOXP1 (forkhead box P1)
- GHR (growth hormone receptor)
- GJA1 (gap junction protein alpha 1)
- MAP3K7 (mitogen-activated protein kinase kinase kinase 7)
- NOL11 (nucleolar protein 11)
- PCNT (pericentrin)
- PLK4 (polo like kinase 4)
- POLR1C (RNA polymerase I and III subunit C)
- POLR1D (RNA polymerase I and III subunit D)
- PORCN (porcupine O-acyltransferase)
- RBBP8 (RB binding protein 8, endonuclease)
- SLC25A24 (solute carrier family 25 member 24)
- TCOF1 (treacle ribosome biogenesis factor 1)
- TFAP2A (transcription factor AP-2 alpha)
- TP63 (tumor protein p63)
- TRAIP (TRAF interacting protein)
- VPS13B (vacuolar protein sorting 13 homolog B)
- WNT10A (Wnt family member 10A)

Gene set: Tooth agenesis
